GO term: indolebutyric acid metabolic process
Species: Arabidopsis thaliana
Database: Gene Ontology annotations
Description: The chemical reactions and pathways involving indolebutyric acid, a compound that serves as an active or storage form of the hormone indole-3-acetic acid (an auxin) in many plants.
Identifier: GO:0080024
Synonyms: IBA metabolic process; IBA metabolism
Parent terms: is a auxin metabolic process; is a monocarboxylic acid metabolic process; is a indole-containing compound metabolic process
Aspect: biological process
Evidence codes: IDA direct assay; IEA electronic annotation; IMP mutant phenotype

Genes annotated directly (6):
- IBR1 (indole-3-butyric acid response 1): acts upstream of or within, IMP PMID:18725356
- IBR10 (indole-3-butyric acid response 10): acts upstream of or within, IMP PMID:18725356
- LACS4 (AMP-dependent synthetase and ligase family protein): involved in, IDA PMID:33631795
- PNC1 (peroxisomal adenine nucleotide carrier 1): acts upstream of or within, IMP PMID:19073763 | involved in, IEA
- PNC2 (peroxisomal adenine nucleotide carrier 2): acts upstream of or within, IMP PMID:19073763 | involved in, IEA
- UGT74E2 (Uridine diphosphate glycosyltransferase 74E2): acts upstream of or within, IMP PMID:20798329
